Organism: Gallus gallus
Source: Gene Ontology annotations
Aspect: molecular function
Evidence codes: IEA electronic annotation

Genes annotated directly (1):
- SURF4 (surfeit 4): enables, IEA

GO term: COPII receptor activity
Binding specifically to a substance (cargo) to deliver it to a COPII transport vesicle. Cargo receptors span a membrane (either the plasma membrane or a vesicle membrane), binding simultaneously to cargo molecules and coat adaptors, to efficiently recruit soluble proteins to nascent vesicles.
Identifier: GO:0097020
Parent terms: is a cargo receptor activity
